Organism: Rattus norvegicus
Source: Rat Genome Database disease ontology annotations
Evidence codes: IEP expression pattern; ISO sequence orthology

Genes annotated directly (6):
- Casp3 (caspase 3): ISO from CTD PMID:20179380
- Ccr5 (C-C motif chemokine receptor 5): ISO PMID:17445875
- Cdh1 (cadherin 1): ISO from CTD PMID:20179380
- Mmp9 (matrix metallopeptidase 9): IEP PMID:17217365
- Nos2 (nitric oxide synthase 2): ISO from CTD PMID:20179380
- Trpa1 (transient receptor potential cation channel, subfamily A, member 1): treatment, ISO PMID:35911969

Further genes annotated to more specific terms (31):
- Ada (adenosine deaminase)
- Atp1b2 (ATPase Na+/K+ transporting subunit beta 2)
- Ccl4 (C-C motif chemokine ligand 4)
- Ccl5 (C-C motif chemokine ligand 5)
- Clec5a (C-type lectin domain containing 5A)
- Col3a1 (collagen type III alpha 1 chain)
- Col6a1 (collagen type VI alpha 1 chain)
- Col6a2 (collagen type VI alpha 2 chain)
- Crp (C-reactive protein)
- Dnase1l3 (deoxyribonuclease 1L3)
- Fcer2 (Fc epsilon receptor II)
- Flt1 (Fms related receptor tyrosine kinase 1)
- Galc (galactosylceramidase)
- Hdc (histidine decarboxylase)
- Htra3 (HtrA serine peptidase 3)
- Ifng (interferon gamma)
- Il13 (interleukin 13)
- Il17a (interleukin 17A)
- Il17c (interleukin 17C)
- Il17f (interleukin 17F)
- Il22ra2 (interleukin 22 receptor subunit alpha 2)
- Il23a (interleukin 23 subunit alpha)
- Inhba (inhibin subunit beta A)
- Klrb1 (killer cell lectin-like receptor subfamily B member 1)
- Ms4a1 (membrane spanning 4-domains A1)
- Pld4 (phospholipase D family, member 4)
- Spib (Spi-B transcription factor)
- Tcf7 (transcription factor 7)
- Tcl1a (Tcl1 family Akt coactivator A)
- Tnf (tumor necrosis factor)
- Tnfrsf13c (TNF receptor superfamily member 13C)

Disease: Mycoplasma Infections
Infections with species of the genus MYCOPLASMA.
Identifier: DOID:9002467
Synonyms: Eperythrozoonoses; Eperythrozoonosis; Mycoplasma Infection
Parent terms: is a Mycoplasmatales Infections
Child terms with annotated genes: Mycoplasma pneumoniae pneumonia (32)
